Organism: Xenopus tropicalis
Source: Gene Ontology annotations
Aspect: biological process
Evidence codes: IEA electronic annotation; ISS sequence or structural similarity

Genes annotated directly (4):
- pbx1 (pre-B-cell leukemia homeobox 1): acts upstream of or within, ISS
- irx1 (iroquois homeobox 1): acts upstream of or within, ISS
- snai1 (snail family zinc finger 1): acts upstream of or within, IEA
- snai2 (snail family transcriptional repressor 2): acts upstream of or within, IEA

Shown not to apply (1):
- wnt11 (Wnt family member 11): acts upstream of or within, ISS

GO term: neural crest cell fate specification
The process in which a cell becomes capable of differentiating autonomously into a neural crest cell in an environment that is neutral with respect to the developmental pathway; upon specification, the cell fate can be reversed.
Identifier: GO:0014036
Parent terms: is a stem cell fate specification; part of neural crest cell fate commitment
